Organism: Caenorhabditis elegans
Source: WormEnrichr
Each entry lists genes predicted for the term from their co-expression with genes already linked to it.

## DNA binding (GO:0003677)
Genes: dscc-1, pbrm-1, T07F8.4, pig-1, cdl-1, zen-4


Collection: Coexpression Predicted GO Molecular Function 2018
